Neonatal meningitis
Homo sapiens, Enrichr library Rare Diseases AutoRIF Gene Lists

Set type: genes associated with a disease
Resource: https://amp.pharm.mssm.edu/geneshot/

Genes (137):
- AAMP (angio associated migratory cell protein)
- ABO (ABO, alpha 1-3-N-acetylgalactosaminyltransferase and alpha 1-3-galactosyltransferase)
- ABR (ABR activator of RhoGEF and GTPase)
- ADM (adrenomedullin)
- ADSL (adenylosuccinate lyase)
- AFP (alpha fetoprotein)
- AGA (aspartylglucosaminidase)
- ANG (angiogenin)
- APC (APC regulator of Wnt signaling pathway)
- APOE (apolipoprotein E)
- BAD (BCL2 associated agonist of cell death)
- BCR (BCR activator of RhoGEF and GTPase)
- BDNF (brain derived neurotrophic factor)
- BORA (BORA aurora kinase A activator)
- C2 (complement C2)
- C3 (complement C3)
- C4B (complement C4B (Chido/Rodgers blood group))
- C5 (complement C5)
- C6 (complement C6)
- C9 (complement C9)
- CA1 (carbonic anhydrase 1)
- CA9 (carbonic anhydrase 9)
- CAD (carbamoyl-phosphate synthetase 2, aspartate transcarbamylase, and dihydroorotase)
- CALCA (calcitonin related polypeptide alpha)
- CAPS (calcyphosine)
- CAPS2 (calcyphosine 2)
- CASP1 (caspase 1)
- CASP3 (caspase 3)
- CAST (calpastatin)
- CCL3 (C-C motif chemokine ligand 3)
- CCL4 (C-C motif chemokine ligand 4)
- CCS (copper chaperone for superoxide dismutase)
- CD14 (CD14 molecule)
- CD4 (CD4 molecule)
- CFB (complement factor B)
- CHAD (chondroadherin)
- CIC (capicua transcriptional repressor)
- COIL (coilin)
- CPE (carboxypeptidase E)
- CPM (carboxypeptidase M)
- CPVL (carboxypeptidase vitellogenic like)
- CPZ (carboxypeptidase Z)
- CRP (C-reactive protein)
- CSK (C-terminal Src kinase)
- CXCL10 (C-X-C motif chemokine ligand 10)
- CXCL8 (C-X-C motif chemokine ligand 8)
- DAO (D-amino acid oxidase)
- DPT (dermatopontin)
- DST (dystonin)
- EPO (erythropoietin)
- F2 (coagulation factor II, thrombin)
- FAS (Fas cell surface death receptor)
- FES (FES proto-oncogene, tyrosine kinase)
- FOS (Fos proto-oncogene, AP-1 transcription factor subunit)
- FRY (FRY microtubule binding protein)
- GAL (galanin and GMAP prepropeptide)
- GALE (UDP-galactose-4-epimerase)
- GAN (gigaxonin)
- GAP43 (growth associated protein 43)
- GFAP (glial fibrillary acidic protein)
- GJB2 (gap junction protein beta 2)
- GPATCH1 (G-patch domain containing 1)
- GPT (glutamic--pyruvic transaminase)
- HP (haptoglobin)
- ICAM1 (intercellular adhesion molecule 1)
- IL10 (interleukin 10)
- IL18 (interleukin 18)
- IL1B (interleukin 1 beta)
- IL6 (interleukin 6)
- INVS (inversin)
- ITCH (itchy E3 ubiquitin protein ligase)
- KIT (KIT proto-oncogene, receptor tyrosine kinase)
- KL (klotho)
- KY (kyphoscoliosis peptidase)
- LARS1 (leucyl-tRNA synthetase 1)
- LAT (linker for activation of T cells)
- LPA (lipoprotein(a))
- LPO (lactoperoxidase)
- LTA (lymphotoxin alpha)
- LUM (lumican)
- MAK (male germ cell associated kinase)
- MAL (mal, T cell differentiation protein (MAL blood group))
- MARCO (macrophage receptor with collagenous structure)
- MARS1 (methionyl-tRNA synthetase 1)
- MBL2 (mannose binding lectin 2)
- MCC (MCC regulator of Wnt signaling pathway)
- MIP (major intrinsic protein of lens fiber)
- MPO (myeloperoxidase)
- MSC (musculin)
- MSN (moesin)
- MYD88 (MYD88 innate immune signal transduction adaptor)
- NLRP3 (NLR family pyrin domain containing 3)
- NMS (neuromedin S)
- NNT (nicotinamide nucleotide transhydrogenase)
- NOS2 (nitric oxide synthase 2)
- NPS (neuropeptide S)
- NTS (neurotensin)
- NUCLEOLIN (nucleolin multifunctional protein)
- OMP (olfactory marker protein)
- PAM (peptidylglycine alpha-amidating monooxygenase)
- PI3 (peptidase inhibitor 3)
- PIP (prolactin induced protein)
- PLA2G4A (phospholipase A2 group IVA)
- POLE (DNA polymerase epsilon, catalytic subunit)
- POLL (DNA polymerase lambda)
- POMC (proopiomelanocortin)
- PRKCA (protein kinase C alpha)
- PTGS2 (prostaglandin-endoperoxide synthase 2)
- PTK2 (protein tyrosine kinase 2)
- PTS (6-pyruvoyltetrahydropterin synthase)
- RAN (RAN, member RAS oncogene family)
- REN (renin)
- RHO (rhodopsin)
- S100B (S100 calcium binding protein B)
- SCD (stearoyl-CoA desaturase)
- SELL (selectin L)
- SNAI1 (snail family transcriptional repressor 1)
- SPN (sialophorin)
- SPR (sepiapterin reductase)
- SRC (SRC proto-oncogene, non-receptor tyrosine kinase)
- SRI (sorcin)
- SRL (sarcalumenin)
- SRR (serine racemase)
- ST7 (suppression of tumorigenicity 7)
- STS (steroid sulfatase)
- STX2 (syntaxin 2)
- TAT (tyrosine aminotransferase)
- TERT (telomerase reverse transcriptase)
- TLE5 (TLE family member 5, transcriptional modulator)
- TLR1 (toll like receptor 1)
- TLR2 (toll like receptor 2)
- TLR4 (toll like receptor 4)
- TLR9 (toll like receptor 9)
- TNF (tumor necrosis factor)
- TPO (thyroid peroxidase)
- TST (thiosulfate sulfurtransferase)
- TTPA (alpha tocopherol transfer protein)
